DETROIT562
Homo sapiens, Harmonizome dataset CCLE Cell Line Gene Mutation Profiles

Set type: cell line
Association: gene-cell line associations by mutation of gene in cell line
Measurement: gene mutation by hybrid capture sequencing

Genes (74):
- AAK1 (AP2 associated kinase 1)
- ADAM17 (ADAM metallopeptidase domain 17)
- ADAM28 (ADAM metallopeptidase domain 28)
- AFF3 (ALF transcription elongation factor 3)
- AKAP12 (A-kinase anchoring protein 12)
- ALPK2 (alpha kinase 2)
- ATP10A (ATPase phospholipid transporting 10A (putative))
- BCAR1 (BCAR1 scaffold protein, Cas family member)
- CDK11B (cyclin dependent kinase 11B)
- CHD1 (chromodomain helicase DNA binding protein 1)
- CHD8 (chromodomain helicase DNA binding protein 8)
- CHN1 (chimerin 1)
- CLTCL1 (clathrin heavy chain like 1)
- CNTN6 (contactin 6)
- COQ8A (coenzyme Q8A)
- CTBP1 (C-terminal binding protein 1)
- CTBP2 (C-terminal binding protein 2)
- DAPK3 (death associated protein kinase 3)
- DST (dystonin)
- DYRK4 (dual specificity tyrosine phosphorylation regulated kinase 4)
- EIF3A (eukaryotic translation initiation factor 3 subunit A)
- EPHA6 (EPH receptor A6)
- ETV1 (ETS variant transcription factor 1)
- FBXO43 (F-box protein 43)
- FLI1 (Fli-1 proto-oncogene, ETS transcription factor)
- FLNA (filamin A)
- GRIA3 (glutamate ionotropic receptor AMPA type subunit 3)
- GUCY2C (guanylate cyclase 2C)
- HIF1A (hypoxia inducible factor 1 subunit alpha)
- HNF1A (HNF1 homeobox A)
- ITK (IL2 inducible T cell kinase)
- ITPR2 (inositol 1,4,5-trisphosphate receptor type 2)
- KAT6B (lysine acetyltransferase 6B)
- KLK7 (kallikrein related peptidase 7)
- KPNA5 (karyopherin subunit alpha 5)
- LRP1B (LDL receptor related protein 1B)
- MAML3 (mastermind like transcriptional coactivator 3)
- MAP3K1 (mitogen-activated protein kinase kinase kinase 1)
- MAP3K14 (mitogen-activated protein kinase kinase kinase 14)
- MAPKBP1 (mitogen-activated protein kinase binding protein 1)
- MYLK (myosin light chain kinase)
- NCAM1 (neural cell adhesion molecule 1)
- NFIA (nuclear factor I A)
- NFKB1 (nuclear factor kappa B subunit 1)
- NKX2-1 (NK2 homeobox 1)
- NPM1 (nucleophosmin 1)
- NPR1 (natriuretic peptide receptor 1)
- NR1H2 (nuclear receptor subfamily 1 group H member 2)
- NR3C1 (nuclear receptor subfamily 3 group C member 1)
- PAX3 (paired box 3)
- PDGFB (platelet derived growth factor subunit B)
- PIK3C2G (phosphatidylinositol-4-phosphate 3-kinase catalytic subunit type 2 gamma)
- PIK3CA (phosphatidylinositol-4,5-bisphosphate 3-kinase catalytic subunit alpha)
- PIP4K2A (phosphatidylinositol-5-phosphate 4-kinase type 2 alpha)
- PPM1E (protein phosphatase, Mg2+/Mn2+ dependent 1E)
- PRKACB (protein kinase cAMP-activated catalytic subunit beta)
- PRKDC (protein kinase, DNA-activated, catalytic subunit)
- RASGRF1 (Ras protein specific guanine nucleotide releasing factor 1)
- RIMS2 (regulating synaptic membrane exocytosis 2)
- ROBO1 (roundabout guidance receptor 1)
- SPEN (spen family transcriptional repressor)
- STK31 (serine/threonine kinase 31)
- TACC3 (transforming acidic coiled-coil containing protein 3)
- TMEM123 (transmembrane protein 123)
- TMEM200A (transmembrane protein 200A)
- TNRC6B (trinucleotide repeat containing adaptor 6B)
- TP53 (tumor protein p53)
- TP63 (tumor protein p63)
- TPR (translocated promoter region, nuclear basket protein)
- TRPS1 (transcriptional repressor GATA binding 1)
- TTN (titin)
- TYK2 (tyrosine kinase 2)
- VEGFC (vascular endothelial growth factor C)
- XPO4 (exportin 4)
